Organism: Homo sapiens
Source: Harmonizome dataset CTD Gene-Disease Associations (part 1 of 3)
Set type: disease
Association: gene-disease associations by manual literature curation
Measurement: association by literature curation

Genes (6618):
MAPK3, RPS6KB1, CYP1A2, AHR, CLU, TRIM63, IL1RN, SLC1A1, STAT3, IL6, MAPK1, BAX, CASP3, TNF, RELA, CYP1A1, TP53, BCL2, VEGFA, VCAM1, CAT, NR3C1, FAS, TGFB1, AKT1,
JUN, EGR1, SOD1, CCND3, FOS, CASP8, PTGS2, CCL2, ICAM1, NOS2, CCND1, CDKN1A, IGF1, FN1, CXCL8, IL1B, GPX3, NFE2L2, BCL2L1, MMP9, DUSP1, CYP1B1, DDIT3, IFNG, GH1,
HMOX1, CCNB1, GSTP1, IGFBP3, CCND2, NQO1, ATF4, MDM2, C3, PCNA, F2R, SOD2, PSAT1, SERPINE1, FSHB, HIF1A, RRM2, MMP2, PGR, CD36, CDK1, IL2, ESR1, ABCC3, GSTA2,
GSK3B, CTNNB1, ORM1, NFKBIA, PPARA, AR, MAPK14, CASP7, NOS3, GADD45A, CRP, IL4, LPL, CXCL10, GPX1, CCNE1, HSPA5, MAPK8, CCNA2, PRL, HSP90B1, ABCB1, PIK3R1, CYCS, HSD11B1,
ATF3, ADIPOQ, GCLC, CDC20, GPX2, MYC, CDH1, HSP90AB1, MKI67, HSPA8, CTSD, ECH1, HSP90AA1, ABCC2, CASP9, PARP1, NFKB1, SPP1, CDC25B, CPS1, APP, MT1A, NCF1, SGK1, KDR,
CHAC1, EGFR, STAR, TRIB3, UGT1A1, SELENOP, GLUL, IGFBP1, IL1A, RAD51, GSTM3, TNFRSF11B, GSR, CD44, LHB, NR1I2, EIF2S1, CCN2, COL1A1, CYP17A1, FOSL1, ID1, ALAS1, HMGCS2, KRT8,
FKBP5, AGT, GCLM, COL3A1, SLC1A5, ENO2, MCM5, IGFBP5, ESR2, MT2A, UNG, GHR, PCK1, FKBP4, CDKN1B, RGS2, TNFSF11, RUNX2, HGF, PPARG, FASN, TNFSF10, HSPB1, PRKCB, SERPING1,
POR, BBC3, CITED2, CYBA, FGA, MCM2, FABP4, ACACA, DUSP6, AURKA, ACADM, EIF2AK3, GAPDH, CYP11A1, SQSTM1, EGF, PLAT, H2AX, BCL2L11, MAP2K2, ACSL1, SOCS2, SRXN1, FLT1, S100A11,
COL6A3, ANXA1, CCNB2, TXNRD1, NR4A2, CDK2, TFRC, BMP4, BUB1, NCF2, ADIPOR2, GSTA4, FOXO3, HSPA1B, BRCA1, NR3C2, PDK4, EIF4EBP1, CYP2B6, IL10, ALPL, NOCT, ODC1, CRYAB, VLDLR,
NT5E, RPSA, TTR, EDN1, XBP1, INS, HSF1, HSPA1A, RPS19, GSTA1, IGFBP2, BTG2, MAP1B, HMGCS1, ENPP2, TIMP3, HMGB2, GSN, G0S2, PLIN2, EEF1G, ACTA2, PMAIP1, SCARB1, HSD11B2,
GPAM, CYP19A1, JUNB, MAPK9, GSTM1, ITPR1, CYBB, LEP, NAMPT, TOP2A, PTEN, GDF15, CENPF, CIDEA, MCM6, CCNG1, SLC40A1, NR1I3, GSS, GJA1, RPS16, ALDH2, IER3, EPHX1, VIM,
SLC22A7, BIRC5, IRS1, INHBA, GPNMB, FOSL2, PLG, PRLR, TAGLN, TK1, F2, SREBF1, MAPK10, CALM1, NOS1, INSIG1, BMP2, EEF1A1, ALDH1A1, CAMK2A, ERN1, BAG3, NDRG1, GADD45G, DCN,
ABCA1, ABCG2, PDGFA, CYP2E1, FABP3, WNT5A, FABP5, PIM1, NRN1, JUND, MGLL, PRKCA, RORA, POU5F1, CTSB, LCN2, MGST3, SLC27A2, SP1, ATP1A1, PNRC1, MAP2K1, GRIN1, PER1, TNFAIP3,
LDHA, ID2, PRC1, CAV1, HNF4A, CKB, CD14, CREM, GAD1, CCL3, DDIT4, IGF1R, ALB, ADHFE1, CAPG, THBS1, UCP2, IL18, APOA1, ATF2, HSPA4, RRM1, PDXK, RAC1, AKR1D1,
MGP, PDGFRA, SSR3, MEST, DGAT2, CPT2, HMGCR, IFRD1, NOX4, APOB, UBE2C, DHCR7, FABP1, CXCL12, TFAM, ASS1, IGF2R, CALB1, FBXO5, ELOVL5, SLC7A11, C8B, PSRC1, HSPE1, GPX4,
KLF5, DNMT1, IGF2, NABP1, NFE2L1, IL17RB, MBP, AURKB, RHOB, ACAA2, PLCG1, DNMT3B, ACOX1, MGST1, FNBP1, PPARGC1A, BMAL1, PPP1R15A, BDNF, IL33R, CTH, HIPK2, ZFP36L1, TPX2, ID4,
GSTT2, BAK1, CREB1, TFPI, PPIB, CAMK2N1, SLC2A2, PHGDH, PER2, SERPINH1, TNFRSF9, TH, SLC3A2, LDLR, MARCKS, AREG, VDAC1, CENPE, LOX, NUPR1, PRKAA1, G6PC1, GM2A, SLC7A5, GSTA3,
GSTT1, PCYT1A, DGAT1, SPC25, SUCLG1, ANKRD12, SRGN, ALCAM, BID, SERPINB2, PHB1, KIF20A, CALR, COL12A1, CELF2, BNIP3, PLK1, SERPINA1, GPT, CPT1A, CHN2, ACLY, ZEB1, PSMD12, CASP6,
TF, ENC1, PPP3CA, ACSL3, MAOB, CKAP4, F11, C9, BAD, TIMP2, GATA6, EPHX2, ZFAND2A, CTNND1, CD93, FAM107A, ELOVL6, FOXO1, IL2RA, ACP5, SCD, ASPH, CSRP2, ALDOA, GALM,
CD74, MSH6, PDE4DIP, FASLG, TUBA4A, OCLN, TKT, CFL1, SLC1A3, GADD45B, B2M, LSS, DNAJB9, GRB10, BIRC2, MCL1, NRP1, TUBB3, MSMO1, CEBPB, TXN, PLAU, DES, ALPK2, AGPAT3,
ABCC4, TXNIP, CKAP2, FADS1, PLCB1, PGK1, KYNU, HADHB, CSRP1, IDI1, NR4A1, GRIN2B, PTTG1, FMO1, HK2, ADAMTS1, FYN, MMP14, NRG1, FGFR1, CYP3A5, EEF1A2, MCAM, CYP27B1, ENPP3,
CES3, CLGN, SAA2, TUBA1A, UGDH, AKT2, PDIA6, RAF1, ABCC1, SLC18A2, TPM3, HAL, GABRP, CRLF1, HSPD1, PVR, SERPINA3, UBE2T, AQP3, FOSB, POMC, CDK4, CRELD2, ME1, SERPINC1,
BIRC3, TUBB2A, TPM1, EZR, PPP1R1B, FBXO30, NME4, ADAM12, SCD5, SLC39A14, NFIX, IL1R2, GATA3, DHFR, SNCA, SLC25A20, ITIH4, MFAP4, CLDN2, MYO5A, PRDX2, MMP13, PKLR, GSTO1, HADH,
HLA-DQA1, PFDN5, CXCR4, NUCLEOLIN, SPARC, CXCL1, GSDME, LGMN, BIN1, HIVEP1, CSF1, HNRNPDL, CREBBP, APOD, MYBL2, PDK1, MAP2K6, PTP4A1, MT-CO1, SLC2A1, FADS3, GAP43, ACACB, BCAT1, GUCY1A1,
ACHE, LGALS3, LEPR, TIMP1, ATP5F1B, FST, HBEGF, MMP1, POLE2, COX4I1, MCM10, NFIB, GCNT2, PDHB, MAP3K7, NNT, HSPA9, TYK2, SLCO2B1, DBP, TGFBR2, IFITM3, ACSL6, FGF21, FGG,
SULT1A1, OGG1, DLG4, PARVA, SLC39A10, ATP5MC1, ANXA3, EGR3, CIRBP, APOE, PENK, S100A8, CA2, VCL, DUSP4, GLDC, ARHGAP26, EIF4EBP2, XDH, S100A4, EPAS1, FGF2, SPON1, IL2RB, ASPA,
COL1A2, CYP7A1, ITGA5, CCNA1, PELO, ASIC2, TNFRSF10B, BTG1, KLF4, BHLHE40, SLC1A2, COX5A, CD8A, PXN, FOXQ1, NREP, SLC29A1, ASPM, TSC22D3, APOA4, TERT, CAMK2G, AKT3, LRBA, SPDL1,
PRKACA, TGM2, NPPB, PCSK1N, CFD, DBI, F5, GFAP, PRDX1, CROT, CSRP3, ASNS, RGS4, PBK, CRH, LGALS1, OLFML3, JUP, KIF15, IER5, ZBTB16, GREB1, NEDD9, UBC, CBR3,
HMMR, LITAF, UGT2B17, GPR88, NOP58, SMPDL3A, STXBP1, IGFBP7, PLSCR1, AK2, GRIN2A, GGT1, CCL5, UGCG, KIF2C, PDIA4, WEE1, AVPI1, TRIM24, PASK, MYOF, INSR, CBR1, CDKN1C, PRKCZ,
TTL, TSC22D1, TAC1, CYP3A4, NPY, SIRT1, SRD5A2, FOXP1, SLC16A6, COQ8A, ACSL5, HERPUD1, GCH1, SLC2A3, CADPS2, SRPX, NGEF, SLC16A1, UCP1, AHCY, LUM, NINJ1, SLC16A3, HSF2, STRIP2,
PDIA3, MME, C1S, ITSN1, PPRC1, NDUFA7, ITGB5, NUF2, POLA1, MYH10, IGFBP4, ATF6, CBS, SRC, ALAD, SLC22A6, MX1, RPS6KA3, PTPRF, HNF1A, GAS6, PLA2G12A, NAV2, GAA, RAB5B,
TGFBI, PSMB9, CKS2, NGF, IRS2, LDHB, ENO1, AHRR, GEM, ACADL, CSNK2A1, KLF6, AKR1C2, PLAUR, ERBB2, INHBE, NFIL3, ART4, PRNP, MIF, AZGP1, GLS2, NFIA, GRN, AGTR1,
NUSAP1, KLF10, DNMT3A, MCM3, PPARD, CES2, SELP, NHERF1, NAP1L1, TRIP13, IQGAP2, CDK6, AGXT2, NDUFA2, SAA4, GOLM1, SCNN1A, ACTC1, RFC3, NCAM1, NEDD4L, AHNAK, CASP2, UGT1A6, ATM,
PON1, SLC5A5, BRCA2, CDC34, LIN7A, CAVIN3, PLCB4, THY1, HNRNPA2B1, PNPLA2, HSD17B1, AMPH, TLR4, IL12B, MAFF, CDCA8, RPL6, GPD2, SORD, RNASE4, KRT19, DNAJA1, BUB1B, MYH7, SDS,
HNRNPU, FIGNL1, SRD5A1, CDKN2B, ENO3, PTGER3, H6PD, GNA13, SLC27A3, SLC7A7, ZEB2, SLC46A1, ITPR3, AKR1C3, DDC, STMN1, DAB2, GPD1, CDKN3, CRIP2, DBF4, PER3, SLC25A5, APAF1, MET,
FHL2, PPP1R3C, ECT2, TTK, CYP27A1, KLF9, ANXA2, PTK2, KCNAB1, TSPAN4, ETS2, EZH2, APEX1, IFI30, CHPT1, PBX1, CP, FADS2, F7, CASP1, NPRL3, CHUK, FGB, HDAC1, CD80,
NEFH, CAPZB, TENM3, SEMA6A, DAO, CAV2, DBN1, BCAR3, MBL2, RGS16, CANX, TGIF1, HES1, ADORA2A, CHI3L1, RND3, NES, MCM7, SLC17A6, CELSR2, STK38, SPTBN1, ORMDL2, BOK, GPAT3,
RAMP2, ATRX, KPNA2, ANGPTL4, KIF23, AOX1, MAF, ARG2, NR1H3, TMED5, TMED9, PSMD6, TLN2, PAPOLA, ITGAM, CALM3, SERPIND1, FBN1, SFN, MYCN, PRDX6, FGF7, BMP7, SLC10A1, LTA,
HPGD, GLRX, PVALB, CCT2, GFRA1, PIGA, RAB43, IRF9, USP15, TUBA8, FNBP1L, CD70, ARHGAP5, NFKB2, MTOR, TCF4, HDC, MAP1LC3B, A2M, IHH, GABBR2, SOX2, EDNRB, SDC4, PHLDA1,
BEX3, NUP88, IFRD2, GPM6A, DNAJB6, KIF20B, ESPL1, NSDHL, DNAJB1, CTSC, ANO10, DOCK7, FARSA, CAB39L, TNFRSF1A, MAOA, BGLAP, CFB, MAP2, S100A10, SMAD7, KIFC1, MELK, BACH1, PA2G4,
MDK, PITPNC1, MAP7, MAPKAPK3, GALK1, HS3ST1, CDC14B, CENPM, RASSF4, CAP2, LBR, KLF13, SNRK, SOCS3, SELENOM, AQP1, CCNE2, CASP4, PTGS1, RAN, UHRF1, CD83, BNIP3L, MAP3K1, NCAPH,
IDH3A, PRUNE2, SPP2, S1PR5, CTSL, ACVR2B, MCF2L, CDC42BPA, SFRP1, PRSS8, MYO1B, SHCBP1, TOB1, RBBP4, TAT, HSD17B2, CD9, FDFT1, TFF1, EAF2, AACS, SMOC2, MBNL1, ST3GAL6, PTHLH,
TMPO, ABCC5, ERBB3, BARD1, FBLN1, CDKN2A, TFF3, SQLE, HOXA10, HLA-G, LIAS, MTMR7, SLC12A8, CYP2C8, PLPP3, SLC20A1, HSPA2, DUSP5, EGR2, ADORA1, MSR1, SFRP2, PRIM1, CLK1, AKAP9,
PGF, TJP1, COX6C, FOXP2, CENPK, MYL1, MOGAT1, NDRG4, MEX3B, PSME4, RBMS1, RAB30, S100A9, MTR, PEBP1, PSMA2, MAL, THBD, IL5, SLC7A6, ACTB, AIF1L, CSN3, TMEM47, CALB2,
SLC51B, PPP1R3B, PLXNA2, DNAJA4, GSPT1, HJURP, SAT1, RSAD2, ABCB11, CSF2, DAPK1, RBP1, PSAP, ACADVL, TNFSF9, SLC39A8, INSIG2, C1QA, TIMM10B, CCL20, STAT1, CDC42, MCM4, PLCD3, CELSR3,
EIF5B, ATE1, UGT2B28, RGS20, PHLDB3, NPPA, HSD17B7, IL23A, ADH1A, SLC6A6, CX3CL1, NPM1, MSH2, NFYB, PDGFC, CLEC7A, TCN2, RABGAP1L, DDT, FGL1, PTPRG, SACS, F11R, ETFDH, ALDH3A1,
FGF1, ATP2A2, HSPH1, PTMA, CD47, PLA2G4A, HRAS, PSMD2, RAG1, MPC2, INSM1, CDON, RAB15, TMEM37, EFHD1, DAPK3, CST6, ATP5F1E, DPYSL3, UBE2B, KLKB1, LMO7, GFRA2, NPR1, CDH5,
BLNK, RCAN2, ALAS2, NR2F2, GMNN, SLC1A4, MIR21, CDC25C, PRKCE, ACO2, PKM, AIFM1, CYP2C9, IL24, SLPI, GSTK1, TPI1, RB1, PFN2, HCK, SLC13A2, LRRFIP1, SVIL, SPARCL1, PPP1CA,
GBP1, CYP7B1, EPHA7, CPA2, METRN, SLC27A4, GYPC, SEMA3A, C1QTNF4, SMPX, DUSP9, LDB3, LYN, DDAH1, SREBF2, BLTP3A, PRKCD, RARA, CXCL5, CCNG2, CAMKK2, PRIM2, HDAC4, TNS3, HSDL2,
ABAT, CSF1R, KCNMA1, PHLDA3, LIG1, RRAD, SPTAN1, ALDOB, IL13, NR1D2, MAT1A, MDH1, PSMD13, TRIM25, TTF2, RBP7, PI4K2B, BAZ2B, PCBP1, SERPINA6, RPL7, ALDH18A1, NEFL, PLK2, PSMC6,
POLA2, TGFBR3, FCGR2A, GDF10, GLI2, SOAT1, ANXA5, S100A6, ITGB4, ANPEP, IDH2, LEF1, DECR1, RAB22A, TBC1D20, DSC2, CCL19, HNRNPK, MXI1, NET1, SOX11, CLDN7, PRKCG, PDE4B, VNN1,
BLVRB, ACAT1, EXO1, LPIN1, MEIS1, DPH5, C8A, CPAP, CPLX1, UBE2K, HEATR1, RRAGC, PLEKHA1, ABR, BECN1, CEBPA, PRKAR2B, FCER1G, GLIPR1, YWHAH, ACAA1, UQCRC1, VEGFD, SLCO4A1, WNT4,
NEK2, SDHA, C1QB, YWHAZ, GSTM4, ERCC1, CFLAR, CCN1, ADRB2, CDC6, AKAP12, SLC2A5, HLA-DQB1, MMAB, KCTD15, CPA1, CHSY1, UQCR11, LGALS4, PLSCR4, SEPTIN4, PPP2R5E, PTPRS, KCND3, BASP1,
PLA1A, TIMELESS, MT-CO2, NAT1, CHURC1, RAB26, TESMIN, MTHFD2, ACTA1, CXCL2, COMT, DKC1, DDB2, AGR2, PIK3R3, FLNB, HIGD1A, TOP2B, IVD, LIPG, MYH9, ALOX5AP, CSTB, LBP, CYP4A11,
FOLR1, E2F8, NRF1, GLS, AFP, PSMD14, RGS8, IGSF1, SAMHD1, BMAL2, GABRG2, FDPS, ITGA6, PIR, RBP4, ACOT1, PSMB10, PCDH7, BMPR2, SLC2A4, SLC22A1, SNAI1, EIF5, GATA4, FAT3,
MYOZ2, RAB1B, TMEM163, TMTC2, STK10, PTPRZ1, CLN8, RPLP1, WNT3A, STAU2, CIDEB, TOX3, SATB1, NOTCH1, KCNN2, ENDOG, ZFP36, EEF2, GOT1, DRD1, CCNF, FCGR2B, ERRFI1, VDR, LOXL1,
CEP55, FANCD2, CNN3, PTPRD, FAH, PTN, VWF, NCOR1, CYB5A, CST3, TRAIP, CHST15, UBTF, MAPK4, CYP46A1, AGPAT2, CKAP2L, NPTX1, EIF2B4, DEDD2, NTHL1, SELE, ITGB2, HSD3B1, CNR1,
CXCL3, FLNA, NCAPG2, BAMBI, LOXL2, PDLIM7, PCNP, PRXL2A, TUB, IMP3, MPO, STIP1, RELB, SLC22A8, RGS9, CHCHD10, NUP155, UAP1L1, RNF4, EVL, BACH2, VAMP1, DRAM1, RPL41, PSMB2,
MB, CDCA5, ACOX2, AS3MT, PEX11A, SMC4, SLC27A1, ATP8B1, RAB31, F3, NME1, NTS, CFI, CD24, EMP1, AK1, SLC37A4, PRMT1, SORT1, FAM111A, ME3, PIK3C2A, EPHB2, AIFM2, SCG5,
RBM14, COX7A1, RPS5, BCL11A, HKDC1, AKIRIN2, NIPSNAP2, FUT7, PRTG, NTM, FAM13C, NR1H4, PLA2G2A, SELENBP1, CTSH, PTGIS, SLC7A2, PPL, ANKRD1, TNFAIP2, G6PD, MGMT, MAN2A1, ITPKA, CD81,
ANK1, PLPP2, FGD4, ITGA4, LAMB3, MTUS1, TNFRSF21, TST, P4HA1, USP2, CD55, GSTM5, ALDOC, TFAP4, UBE2R2, RGS13, TCEA1, USP31, ADAT2, HOXC6, HPS1, IL11, SKP2, NR2F1, ASF1B,
GRB2, EEF2K, TMPRSS2, TAP2, PXMP2, TCF12, NPL, CENPN, DTNA, RBMX, CCN4, ACOT4, NARS1, LAMA4, DKK1, BHMT, PTK2B, FAT1, ST6GAL1, GNB1, PAICS, SRM, SERPINB1, RPL37A, NDUFA5,
MLLT11, KLF12, ZBTB10, FRMD4A, ACE, PDGFRB, PSMB8, ADAP2, SLC25A32, MOG, IGSF8, SDF2L1, ESCO1, TFDP1, SPTLC3, TCP1, ACTG2, ALDH7A1, SRSF1, TNFRSF19, IWS1, OPN3, FASTKD2, SESN2, CLDN1,
SLC30A1, IDH1, PSMB1, KRT5, BAG1, FABP2, FOXA2, HHEX, APCS, PDE7A, ITGB8, ANTXR1, CKLF, RUNX1T1, ABHD5, RAB8B, KIF18A, GNB2, PLP1, ZWILCH, HIBADH, TNFSF12, DDR2, NEXN, TARS1,
CLTB, RAB4A, RHOBTB1, STIL, PNPLA8, DAP3, XIAP, MMP12, S100B, LPAR1, PLTP, CAMK2B, IL4R, NCAPG, PRSS23, OSMR, MTTP, FMO5, MACO1, RPGR, TMX4, LHX1, NRAP, NARF, ECI2,
UCHL1, LTF, MT3, SORBS2, KNTC1, COX6A1, HHIP, COCH, TMEM158, S100A1, TEF, PDLIM2, KITLG, MAG, C2, CKS1B, EBP, ADAM17, SLC7A1, ALDH1B1, GPER1, LCK, SERPINF1, SFTPB, HAS2,
BACE1, AVPR1A, CYP51A1, PLD1, CXCL9, ATP1B1, ITGB1, ITGA1, KCTD12, NEIL3, DHX9, B4GALT1, FZD5, CD86, MYL2, H1-10, MERTK, HLF, PHIP, CFH, GSTZ1, HTATIP2, COL5A1, MAP2K4, TFPI2,
SMAD3, KLF1, ATP6V0B, NRG4, INTS7, PID1, CD1D, SOX6, DNPEP, GNB4, FTSJ1, ELK4, INTU, PIK3CA, ST6GALNAC4, SLC22A4, TACC3, NOL3, PPP3CB, ANTXR2, ACADSB, GNA12, UBE2D2, CMPK2, ANXA7,
CD151, MARCKSL1, DUSP14, P4HA2, SPINK1, LMAN1, SLC26A2, CRY1, ACOT7, RPS10, DDX3X, SPC24, KRT18, ADM, ARNT, ID3, DLGAP5, HBP1, MXD1, S1PR1, DHCR24, EXOC7, LMBRD2, CD96, TGFA,
UBA1, SPATS2L, CIB2, ANGPTL3, HIRIP3, URB2, TNC, CUL4B, SPOCK1, SRR, GUK1, TSPO, NAT8B, BCAM, PSMB7, SH3KBP1, PSMD4, DACT1, GLB1, PFKFB1, C1R, GNG11, PRKAB1, LIMA1, GAS7,
RPL17, NR5A2, COL6A1, HMOX2, AK4, AMPD3, ARRDC3, TPM4, TGFB3, GCK, CEBPG, PLOD2, XPA, ARHGDIA, ACOT2, SCP2, CYFIP2, RIF1, NRCAM, SIAH2, CNTF, KCNK1, SULF1, ATP5F1D, DDX5,
APRT, FLNC, HACL1, MANF, BAAT, ARHGEF7, CYP11B2, SRSF3, PNPLA3, EFNB1, KEAP1, TRPV1, PTCH2, SSB, CLEC4D, AP3M2, NUP98, RHEBL1, CHN1, ARIH2, POPDC3, GRM3, NMNAT2, MFAP3L, MCOLN2,
KDM6A, EHHADH, ELMO1, PEX12, GPR37, PFKP, SC5D, PF4, ABCG8, KLHL24, ATF5, HPRT1, NBL1, INMT, MAPK6, ADCY7, GAB1, ATP5PD, MMD, ERCC6L, PPP3R1, LTBP1, TACSTD2, SEMA3C, NCAPD2,
ALDH9A1, PPP2R2B, ARID1A, EIF4B, HSD3B2, TSHB, YWHAE, PPIA, MAT2A, KRT10, TRIB1, CENPA, UQCR10, LIF, CDCA3, EMP2, FBP2, ARNT2, HDAC3, MAPK11, LAMP3, COTL1, CARTPT, RPL27A, PPBP,
IMPA2, DLC1, SIPA1L2, NTN4, IGSF9, P2RX5, OAZ2, JPH1, STARD13, GALNT15, ASB13, GLCE, ROBO4, AKAP10, RPS6KC1, DDX3Y, PANK3, CDO1, PDE5A, HADHA, ACSL4, VCAN, PSMB6, UNC5B, SERPINB9,
GNE, IFI44, MAPK13, ASL, CA12, ETFA, FSCN1, EIF4G2, FDX1, NF1, TMT1A, ST13, COL7A1, MSX1, CAPRIN1, RPS3, GSTM2, MXRA8, DCAF8, PGM2, COPB2, MAGED1, FNBP4, NAA38, UIMC1,
COL6A2, TNFRSF25, ABHD4, TWIST1, DHRS2, EPS8, LRG1, DDIT4L, KDELR3, E2F3, CYP2F1, ST3GAL1, PTH1R, MEF2C, TGFB2, TAP1, ZWINT, ETS1, RACGAP1, CLDN4, WWOX, NAT8, GCHFR, LY96, MKNK2,
SYNE1, CCN3, FZD7, GSK3A, GPT2, CSNK1D, SCARB2, PTMS, SPSB1, ATP2B4, MASP1, NFIC, GDI2, GLTP, MPZL2, AGPAT4, KIF18B, PADI4, NRXN3, PCDH9, CCDC85B, CLEC11A, SARAF, SRSF6, RALGPS2,
ANXA11, TNPO1, JADE1, PLEKHA2, NFKBIZ, PROS1, ATP5F1A, CDH2, HSD17B6, OTC, IL6R, EIF1, PSMC3, IRAK2, TM4SF1, CDA, ARHGDIB, TLR6, PABPC1, SLC25A1, KLF2, DMD, TRAPPC6A, LRRC26, WWP1,
EPHA5, MAP6, ADSS1, H2AZ2, GNG7, PRPF8, BAG4, GRAP2, PSTPIP2, SNX16, CCT8, SLC30A2, RAP2C, AFAP1, GFOD1, ELMO3, MOCS1, HPCAL4, HECA, MBNL3, PEX2, MTMR2, PGC, APOBEC1, SCAMP5,
TAPBP, MCRIP2, RAD17, YPEL1, TNFRSF12A, GNMT, CTSK, RETN, COL18A1, CHAT, GATM, ACAT2, PON2, GBP2, SORBS1, OPTN, GPC1, PDHA1, NID1, SERINC3, INHA, ALDH1L1, DMBT1, SHMT2, UBB,
SGMS1, KAT2B, ETV5, KIF22, CAD, DLAT, RPLP0, IKBKB, DAP, CDK5, GINS1, CES1, SST, PTPN1, SESN1, COX5B, PC, DCK, SLC13A3, INCENP, FSTL1, CHAF1B, RRAS2, CCT5, MAP3K6,
LSP1, FBL, ART3, CITED4, FAIM2, ADIPOR1, CAPZA1, RFC1, CASP8AP2, RPL9, MANEA, BLVRA, LIMK2, NOVA1, NAA15, PATJ, HOMER2, CTSS, AQP9, SOX4, E2F1, IFIT1, PGD, CYP2C19, OAT,
EFNA1, WFDC2, PSMA5, LXN, EIF4G1, PDLIM1, RAD23B, RETSAT, CHORDC1, SLC25A10, PLN, SELENOF, KLHL4, SOWAHA, ABCD4, ISG20L2, ST6GALNAC6, TSPAN31, MGARP, RAB11FIP2, ABCB4, MAPT, BEX2, PPAN, PRTN3,
GRIA4, PALMD, FBXO32, KMO, EXOSC4, GPRC5C, GPRC5B, ST8SIA2, CNDP2, BORA, EIF4G3, TSC22D2, CRY2, ABCC6, ATP5MG, LIPC, SATB2, NAT2, DCXR, CEL, PFKL, SLCO2A1, CAST, TRAF6, WSB1,
PAK1, BCL6, LMNB1, PFKFB3, DIO1, NPC2, PCSK5, PHYH, ADORA3, PSMD1, PLS3, AXIN2, SPON2, PSME1, IRF1, PECAM1, PCK2, ETNPPL, MXD3, ALDH8A1, LZTFL1, RNF43, DPEP1, PKP4, SLC35D1,
CDK9, GRHPR, TSEN2, RIPK4, DLEU2, CMA1, CCL7, CALY, AGAP2, OLIG3, KATNB1, ANXA10, ATAD2B, CNTFR, ZBTB22, FCF1, RIOK1, DHX33, GTPBP3, XRCC1, TOP1, ROCK2, MYLIP, MAFK, RRM2B,
VCP, ZFP36L2, SSTR2, TPD52, CAMK4, IVNS1ABP, TUBB2B, CYP2S1, CCK, CAPN2, EDNRA, RASA3, RAPGEF2, GABPB1, INPP5A, ETF1, TRA2B, EHBP1, NCF4, BNIP2, MICAL2, CLIP4, SEMA3B, GPM6B, PPIF,
CIDEC, TNFAIP8, RPS6KA1, SRSF2, SMC2, TIA1, CD68, CYP2A6, RPS6, GAD2, SLC5A1, P2RY2, ETHE1, MACROD1, GTF2H1, PDP2, MYBBP1A, ABHD3, KHK, SEC24D, TMEM140, MAGED2, ELK3, MEF2D, EPS8L2,
SERPINA10, COQ10B, TLE4, HAO1, MAGEE1, MAB21L2, GRTP1, DKK4, RSAD1, TESK1, COL2A1, TUBG2, HMGN5, MLXIP, RPH3AL, CEBPD, CD59, CSNK1A1, ACKR3, TCF19, PLK4, ADK, ELF3, CXCL11, NR1D1,
COL4A1, CDK2AP2, AMH, HDGF, CYP2R1, CSF2RA, KCNK5, MATN2, CDCA7L, ATP5MF, FXYD1, POLR1B, FARSB, GPI, COX8BP, KCNB1, ZDHHC2, EHD1, NDUFS8, PTPRJ, SH3BP5, LY6D, KIF5B, ZC3HAV1, ARG1

Gene list: Atrophy
Link: http://ctdbase.org/detail.go?type=disease&acc=MESH:D001284
